GO term: histone H3-K14 acetyltransferase complex
Species: Drosophila melanogaster
Database: Gene Ontology annotations
Description: A protein complex that can catalyze the acetylation of lysine at position 14 in histone H3.
Identifier: GO:0036409
Synonyms: H3-K14 histone acetyltransferase complex; histone acetyltransferase complex (H3-K14 specific); histone H3 Lys 14 (H3K14) acetyltransferase complex; histone H3K14 acetyltransferase complex
Parent terms: is a H3 histone acetyltransferase complex; is a nuclear protein-containing complex
Aspect: cellular component
Evidence codes: IBA biological aspect of ancestor

Genes annotated directly (1):
- chm (chameau): part of, IBA
